Nonorganic Insomnia
Homo sapiens, DisGeNET, curated associations

UMLS: C0349255
Class: Disease or Syndrome

Associated genes (4):
- ADORA2A (adenosine A2a receptor): score 0.30; CTD; 1 papers
- GABRB3 (gamma-aminobutyric acid type A receptor subunit beta3): score 0.30; CTD; 1 papers
- LMX1B (LIM homeobox transcription factor 1 beta): score 0.30; CTD; 1 papers
- MEIS1 (Meis homeobox 1): score 0.30; CTD; 1 papers
